Organism: Candida parapsilosis CDC317
Source: Gene Ontology annotations
Aspect: molecular function
Evidence codes: IEA electronic annotation

Genes annotated directly (1):
- CPAR2_703270 (phosphatidylinositol-3-/phosphoinositide 5-phosphatase): enables, IEA

GO term: inositol-4,5,6-triphosphate 5-phosphatase activity
Catalysis of the reaction: 1D-myo-inositol 4,5,6-trisphosphate + H2O = 1D-myo-inositol 4,6-bisphosphate + phosphate.
Identifier: GO:1990648
Parent terms: is a inositol trisphosphate phosphatase activity
